Organism: Drosophila melanogaster
Source: FlyBase phenotype annotations (phenotypic class, or the anatomical structure affected)

Genes whose perturbation gives this phenotype (2):
- bnl (branchless): bnl<00857> (embryonic stage) PMID:8978613
- bs (blistered): bs<03267> PMID:10535739; bs<03267> (somatic clone) PMID:10535739

Further genes annotated to more specific terms (4):
tkv, unpg, Sec5, esg

Phenotype: tracheal metamere 3
Segmental unit of the tracheal system that is mainly found in abdominal segment 1.
Identifier: FBbt:00005028
Synonyms: Tr3
Parent terms: is a dorsal ectoderm derivative; is a abdominal tracheal metamere
Child terms with annotated genes: embryonic/larval dorsal tracheal branch 3 (3); embryonic/larval ganglionic tracheal branch 3 (2)
